# decreased histone H3-K56 acetylation during vegetative growth

Organism: Schizosaccharomyces pombe
Source: PomBase single-locus phenotype annotations

A cellular process phenotype observed in the vegetative growth phase of the life cycle in which acetylation of lysine at position 56 of histone H3 occurs to a lower extent than normal.

Genes whose perturbation gives this phenotype (5):
- hht2 (histone H3 h3.2): hht2-H113D (amino_acid_mutation, Knockdown, Western blot assay) PMID:31584934
- hsk1 (Dbf4(Dfp1)-dependent protein kinase Hsk1): hsk1-89 (amino_acid_mutation, Not assayed or wild type, Western blot assay) PMID:34608864
- hst4 (histone deacetylase, Sirtuin family, NAD-dependent Hst4): hst4-4SA (amino_acid_mutation, Not assayed or wild type, Western blot assay) PMID:34608864
- pof3 (F-box protein Pof3): pof3delta (deletion, Western blot assay) PMID:34608864
- rtt109 (histone lysine acetyltransferase Rtt109): rtt109delta (deletion, Western blot assay) PMID:39878217; rtt109delta (deletion, Western blot assay) PMID:20299449; rtt109delta (deletion, Western blot assay) PMID:31584934

Identifier: FYPO:0004240
Synonyms: decreased histone H3K56 acetylation during vegetative growth; reduced histone H3-K56 acetylation during vegetative growth
Parent terms: is a decreased histone acetylation during vegetative growth; is a abnormal histone H3 acetylation during vegetative growth
